sg2
Homo sapiens, Harmonizome dataset GeneRIF Biological Term Annotations

Set type: biological term
Association: gene-biological term associations from literature-supported statements describing functions of genes
Measurement: association by literature curation

Genes (7):
- PML (PML nuclear body scaffold)
- SLBP (stem-loop histone mRNA binding protein)
- RBBP8 (RB binding protein 8, endonuclease)
- POT1 (protection of telomeres 1)
- CDK1 (cyclin dependent kinase 1)
- CCNA2 (cyclin A2)
- DAXX (death domain associated protein)
